Organism: Schizosaccharomyces pombe
Source: PomBase single-locus phenotype annotations

Genes whose perturbation gives this phenotype (2):
- pdp1 (PWWP domain protein Pdp1): pdp1delta (deletion, western blot used in manual assertion) PMID:19250904
- set9 (histone lysine H4-K20 methyltransferase Set9): set9delta (deletion, western blot used in manual assertion) PMID:19250904

Phenotype: abolished histone H4-K20 monomethylation during vegetative growth
A cellular process phenotype observed in the vegetative growth phase of the life cycle in which monomethylation of lysine at position 20 of histone H4 does not occur.
Identifier: FYPO:0004216
Synonyms: abolished histone H4 K20 monomethylation during vegetative growth; abolished histone H4K20me1 during vegetative growth; abolished histone lysine H4 K20 monomethylation during vegetative growth; histone H4-K20 monomethylation abolished during vegetative growth; histone H4-K20 monomethylation absent during vegetative growth
Parent terms: is a decreased histone H4-K20 monomethylation during vegetative growth
